# GO0072498 embryonic skeletal joint development

Organism: Mus musculus
Source: miEAA, miRWalk GO mature

microRNAs (1):
mmu-miR-15a-5p
